Organism: Homo sapiens
Source: Harmonizome dataset COMPARTMENTS Text-mining Protein Localization Evidence Scores
Set type: cellular component
Association: protein-cellular component associations from automated text-mining of biomedical literature
Measurement: association by text-mining

Genes (1055):
EEF2, RPS6, EEF1A1, RPS6KB1, RPL11, MTOR, RNASEH2A, EIF4E, RPS19, EIF4G1, RPS3, RPL5, RPS14, EIF4EBP1, POLI, RPL7, RPS2, RPL22, EIF5, RPS12, RPL3, EIF4B, RPL10A, EIF5B, UBTF,
RPL4, RPLP0, RPL32, RPS17, RPS6KA1, RPL10AP3, EEF1A1P6, EIF2S1, RPL13A, EIF5A, AKT1, RPS10, RPS15, RPS5, RPS16, RPS26, MGAM, RPL29, RPS7, RPL35A, RPS24, RPL19, RPS13, RPS8, RPS9,
MATK, RPL12, RPL14, EIF6, MRM2, RPS18, INS, PNPT1, RPL10, RPS18P12, GAPDH, TP53, MRPL13, NUCLEOLIN, RPL26, RPL6, RPL9, RPL27, PABPC1, MDM2, TSFM, RPL27A, RPS4X, RPL30, CSN1S1,
DDX19B, RPS20, RPL21, RPL15, NMD3, RACK1, ACTB, RPS3A, RPL8, RPL36, RPS25, RRN3, FBLL1, RPS27, RPS21, HSPA4, RPL41, RPL24, ACTG1, AARS1, RPLP1, PTBP1, ABCE1, RPL37, RPS15A,
SBDS, RPL26L1, RPL35, RIOK2, CBS, EIF2AK4, RPS23, GPR162, POLR2A, ETF1, RPS29, RPL39, HSPD1, RPS26P6, FAM20C, NGDN, MKNK1, RPL13, UBA52, RPL31, NOB1, RPL18, RPL7P32, RPL36AL, TTF1,
RPS11, RPS6KA3, RPS28, MRPS7, RPL7A, RPLP2, EIF1AX, RNASE1, GTF3A, RPL23, RPL38, ALB, EEF1B2, DKC1, SEC61A1, DHFR, YRDC, EIF2S2, RPSA, YBX1, RPS6KB2, RPS4Y1, RPL37A, ODC1, RPS27A,
SECISBP2, TST, RPL34, SRP54, EIF3C, EIF1AY, VARS1, EEFSEC, DDX21, TPI1, GCN1, DNAH8, RPL23A, EIF3G, GLB1, MRPL12, EIF3CL, ZNF185, NPM1, RSL24D1, PDPK1, PRMT3, METAP1, GALK1, FTL,
CLEC3B, CREB1, RPS27L, SSB, FTH1, TSC2, REL, EEF2K, BCKDHA, MTIF3, PDGFB, RPN1, PGK1, SIK1, FMR1, TSR1, IRS1, RPL39L, RPL36A, PNO1, STAU1, MTRF1L, SUMF2, PTEN, IGF1,
KRR1, SELENOS, EIF3H, LTV1, METAP2, ELF2, CSNK2A1, RPS6KA5, DHX29, RPTOR, FAU, RPS6KA2, TCOF1, TTC8, SNRNP200, FOS, CLCA4, NSA2, NHP2, SURF6, YARS1, DDX47, POLR1B, LYZ, MYC,
TOP1, NOP16, GUSB, H3-3B, H3-3A, CLCA2, AGA, SYNCRIP, EBNA1BP2, LSG1, ACP3, LAS1L, RNMT, NOP56, HLA-B, CSNK2B, H3-7, CLCA1, UBB, LARS1, RAD52, RPS6KA6, JUN, CAT, CSNK1G3,
PCBP2, RNASEL, IGHV3-30, XPO1, CALM2, CALM3, CALM1, ALPG, KGD4, ALPL, ALPP, SRP19, SIRT2, SIRT7, FXR2, MTRF1, TBP, OAZ1, NTSR1, MRPS12, MAP2K1, RPL22L1, NIP7, MAPK3, DAP3,
TAF1C, ZHX2, CCND1, POLR1A, PAPSS1, MRPL11, MRPL41, SP6, BYSL, CDKN2A, TEF, CNBP, SNORA29, MT-ATP8, EIF4A2, IPO5, BAZ2A, MRPL3, H2AC20, MRPL58, H2AC18, H2AC19, NAA30, CLPP, RNH1,
APEH, PDCD4, BTF3, SOD2, BOP1, RCL1, ELAVL1, NOP53, EIF3E, CHD7, HARS1, RPS4Y2, RNASET2, PTGDR, ATF4, EIF4H, TUFM, EIF2AK3, TAF1A, INSR, NOP58, SMIM3, RPL10L, MYBBP1A, NSUN4,
ANOS1, MDH1, ST8SIA2, GFM2, UTP18, MALSU1, EIF2AK1, EEF1D, SRP9P1, SRP9, TRIM25, ARHGAP21, MRPS22, GFM1, DNAJB1, CSH1, NKX6-2, MBP, DECR1, PCNA, GSTA4, GLUL, HCCAT5, DPH1, TARS1,
FXR1, TAF8, GSTA3, GTPBP4, FRY, MAPKAPK2, MDN1, CSH2, BMS1, GSTA2, EIF1, EIF4A1, GSTA1, YWHAZ, PKM, COX6CP4, CD4, SRPRA, TFB1M, MDH2, TARS2, MTIF2, STX1A, RALY, OAZ2,
PSMC6, EEF2KMT, HSP90AA1, ADRB1, TIA1, MKNK2, TEX10, CWC15, HPRT1, B2M, DHPS, CASP3, TUB, CSDE1, IGF1R, CCT2, IARS1, H4C3, H4C2, H4C1, H4C6, H4C5, H4C4, H4C12, H4C11,
H4C9, H4C8, H4C15, H4C14, H4C13, H4C16, CDSN, CDC14A, RRP12, LPO, RO60, SRP14, SRC, KRAS, EIF4G2, HRAS, MTRFR, SH2D3A, PTCD3, DYNC1LI1, MTERF1, STK11, PAK1IP1, GCG, WDR18,
MRPS24, BZW2, ERAL1, HNRNPC, NME2, EFNA1, RRP9, CARHSP1, MRPS33, RPL28, FKBP1A, TRHDE, ATXN3, DPH5, UBD, TMX3, TNFSF13B, BAG6, AMD1, G6PD, EEF1A2, GALE, SIRT1, TRIM21, RBBP9,
ISG20L2, RHEB, GTF3C1, RNASEK, MAPK7, JPT2, DROSHA, CREBBP, ARHGEF19, PPIA, MRRF, SRSF3, MSL2, POMC, EPRS1, SRP72, DHX33, ADGRE2, PES1, SNORD52, GNL3, CD34, IFNA1, ASCC3, CIRBP,
NOP2, NDC1, PDIA2, RBM3, QARS, CFB, TXN, WARS1, HNRNPDL, FUBP1, TP53INP1, RPL18A, NOP14, EIF4EBP2, USP9X, CSF2, ADAR, IGF2BP1, PKLR, POLR1D, EDC3, SLC35E2B, TPT1, DDIT4, NXF1,
TXNL4B, SDHA, LGTN, SRI, GRSF1, FGF2, HIPK3, RIOX2, URB2, PPP1R8, HBB, PARP1, RRP8, LSM12, SRP68, HMBS, TREH, LARP1, SNRPA, APOH, EIF3F, NOP10, MIR145, HNRNPA1, AMMECR1,
PNMA3, ARG2, EGFR, ALDOB, CD79A, TUBA1A, SIRT6, MTG1, OGFOD1, EIF2AK2, PIK3CA, OTC, ANXA2, CDK1, PAIP1, TKT, ADAD1, PHB2, EMG1, ZFAND5, CRYGB, RIMKLA, RUSC1, MRPS16, JMJD4,
DDX51, RPL3L, HEATR1, DNAJC4, NARS2, RBM46, MIR10A, HDLBP, SENP3, CDV3, NGF, MRM3, SURF2, TYMS, TNF, SGK1, CDK4, SIRT4, PTPA, FTSJ1, UNG, SLC38A2, MARCHF7, MAPK9, SIRT5,
NTMT1, RRP15, ANG, PDIA5, CS, ENTPD5, PLAA, STIP1, PARP8, TSC1, RPS6KA4, NIBAN1, CLPX, STAT3, MCM8, GNL3L, MARS1, DOHH, EIF4E2, AGR2, RRS1, PIN1, GH1, DDX52, AGO1,
MSTN, STAU2, NKRF, STX2, IL6, MED4, PROS1, NONO, METTL1, KIN, SOD1, PHB1, F2, SRF, DHRS2, NME1-NME2, GCDH, PPP1R2, MIR222, ATM, SRGN, GSK3B, UTP6, SIRT3, CEBPB,
TG, DNAJB4, TSPO, GSK3A, PTMS, GNL2, PIN4, PDIA4, LALBA, PAIP2, TSPYL5, HSD17B8, EIF4E1B, RIMKLB, YY2, MAF1, IL2, TSR2, YY1, PYM1, HSPA8, PMM1, LRRC28, WHR1, ZNF3,
MYB, SNRPE, CYB5A, LETM1, TAF13, KRI1, ZBTB11, CFAP45, ATIC, ELF3, ZNF174, RAF1, EXOSC2, PYGM, DDX56, ZNF644, PRKN, TPD52L1, HIF1A, JTB, AP2M1, JAK2, NAA50, MAPK8, C5AR1,
CACNB3, ERI1, NACA, MAP2, OAT, RELA, PGAM5, ATP5F1B, SELPLG, GGACT, RGL1, MRPL16, CCL15, EIF2B5, PSAT1, SLFN5, PEG10, SEC22B, TFB2M, MIR146A, SART1, ESR1, OTUB1, CHAF1B, BDNF,
LATS1, PTGS1, UPF1, IPO7, CDKN1A, MVP, TRMT112, SIK3, THUMPD2, MAPKAPK5, MGMT, PLXNB2, ALLC, YME1L1, IPO11, CCDC34, CA2, PYGB, RHO, MTR, PYGL, BRD3, RPF2, EXOSC9, UNK,
ZNF24, RSL1D1, SKIC2, MRPL10, MRPL19, MRPL42, MRPS34, MRPL55, IFIT1B, PDS5B, PCBP1, FLVCR1, LSR, NOL11, UBL3, TXNDC11, DDX24, VTCN1, PSTK, TFRC, HNRNPK, NOLC1, RRM2, NUDT10, UTP20,
AACS, ZNF7, TRRAP, TNS1, PHKG2, TLK2, MIR190A, BDKRB1, MBOAT4, TAF4, NDUFAB1, TNPO1, AANAT, RUNX1, KRTCAP2, SCRIB, RICTOR, MRPL34, PGP, MRPS9, AP1M2, RNF113A, DUT, TSPYL4, ATP5F1E,
LGALS3, TMEM11, EDN1, MACROH2A1, MAPK14, CDKN1B, GADD45GIP1, TOP3A, ETV7, MYEOV, PELP1, SAT1, ILF3, TYW1, NACA3P, CYP2B6, OTUB2, SHMT1, RIOK1, MRPS5, ATP6V1D, G3BP1, MAPT, MRPL48, MSMO1,
MRPL18, MPG, TIMM8A, NARS1, WDR12, TMCC1, IGHMBP2, P4HB, CCNB1, HNRNPL, EGR1, PARK7, DIMT1, MAPKAPK3, WDR3, UBC, EIF3M, PTH, CDK11A, COPS9, GZMA, MRPS14, LGALS4, NGRN, USP36,
NOL9, DEFA1, HEMK1, PAPOLG, STRC, STRCP1, OLA1, LARP4B, XPOT, IPO8, MPV17L2, SLC25A20, MAPK1, TRBC1, SMC5, SNRPD3, RARS1, DOK3, DDX5, RBM19, IL31RA, GPR31, JDP2, MCTP1, DICER1,
ATP11A, LEP, ALDOC, PPT1, PFKFB3, NME3, POLR2B, TRIM24, FN1, AFP, C6orf89, FGD1, LUZP4, UTP23, SCGB1A1, SNRNP70, ZNF79, SST, PPP1R1B, NT5E, MRPL53, IL20RB, SLC2A1, PSMD11, TH,
PAMR1, NPPA, RRP36, TOX2, ABHD2, BAX, BBOX1, SMARCA5, THPO, PER1, NME4, CR1, CAPNS1, POLR2J, LTO1, CRYGD, VSNL1, SERPINA6, MRPS15, TAF6L, GSPT1, MAT2A, TF, PUM2, NOA1,
PDIA3, ZFP82, SETD1A, GNRH1, MIB2, TBX22, SMC6, PDIA6, TAT, ERBB2, RPN2, MRPS2, RTCA, SELENOM, CDK2, UTP14A, GLUD1, IER3, PWP2, LETMD1, CD38, MRPL28, TIMM8B, VPS13D, AKT2,
PGD, SERGEF, PRG1, IFNG, E2F1, SPATS2L, SUV39H1, DEK, HTRA1, KPNB1, UMPS, SRL, GADD45G, MRPS30, COX18, MRPL37, CHCHD1, MRPS27, RIDA, OXA1L, MYH14, GOLPH3L, POLRMT, MRM1, MRPL40,
RMND1, ELK4, TWIST1, TOMM70, MCM3AP, AUH, LRBA, AURKAIP1, AFG3L2, MIOX, CCDC40, SLC5A3, NT5C1A, MTFMT, CACTIN, SLIRP, MSX2, GABPA, ELAC2, GSTO1, PTDSS1, ESRRA, ABCB7, COX11, SMG1,
NTHL1, RIPK4, PARL, ADNP, MTO1, COG8, MRPS10, HNRNPM, SPG7, TIMM9, LRPPRC, FH, TAF1, MRPS11, RAG1, MFF, TFAM, SHANK2, TYRO3, BUD23, KRTAP1-3, CTF1, KRTAP1-1, EIF3B, TUT4,
RIOK3, SLC7A10, GNAI1, EIF3L, PHF2, PRAMEF10, MIR98, CSNK1A1, RBM22, EIF4A3, DHX40, TOMM40, NXT1, DNAJC3, GUCA2B, DEFA1B, TMTC1, ABCD3, UACA, P4HTM, ELF5, DDX6, DAZAP2, EIF3K, DDX17,
UBR2, MOV10, MSI1, APBA1, FBN2, LOX, CLCN6, UBR1, TFPI, EME1, SLC25A1, KRIT1, TSKU, UBA2, IFIT2, CTPS1, ABCA2, TAL1, CHCHD4, EBAG9, SPTBN1, SLC27A4, EXOSC4, FUT4, SLC35B2,
MPV17, ENY2, MIER1, PIK3CG, SLC2A5

Gene list: ribosome
An intracellular organelle, about 200 A in diameter, consisting of RNA and protein. It is the site of protein biosynthesis resulting from translation of messenger RNA (mRNA). It consists of two subunits, one large and one small, each containing only protein and RNA. Both the ribosome and its subunits are characterized by their sedimentation coefficients, expressed in Svedberg units (symbol: S). Hence, the prokaryotic ribosome (70S) comprises a large (50S) subunit and a small (30S) subunit, while the eukaryotic ribosome (80S) comprises a large (60S) subunit and a small (40S) subunit. Two sites on the ribosomal large subunit are involved in translation, namely the aminoacyl site (A site) and peptidyl site (P site). Ribosomes from prokaryotes, eukaryotes, mitochondria, and chloroplasts have characteristically distinct ribosomal proteins. (Gene Ontology, GO_0005840)
